# Overweight and obesity

Organism: Homo sapiens
Source: DisGeNET, all sources
Class: Disease or Syndrome

Score below 0.1, mostly text-mined (81):
- FAAH (fatty acid amide hydrolase)
- FTO (FTO alpha-ketoglutarate dependent dioxygenase)
- LEP (leptin)
- MC4R (melanocortin 4 receptor)
- ADIPOQ (adiponectin, C1Q and collagen domain containing)
- TP63 (tumor protein p63)
- BMP2K (BMP2 inducible kinase)
- SERPINA3 (serpin family A member 3)
- ABO (ABO, alpha 1-3-N-acetylgalactosaminyltransferase and alpha 1-3-galactosyltransferase)
- ACTG1 (actin gamma 1)
- ACTG2 (actin gamma 2, smooth muscle)
- ADRA2B (adrenoceptor alpha 2B)
- ADRB3 (adrenoceptor beta 3)
- ALPI (alkaline phosphatase, intestinal)
- ALPP (alkaline phosphatase, placental)
- BDNF (brain derived neurotrophic factor)
- BGLAP (bone gamma-carboxyglutamate protein)
- CCK (cholecystokinin)
- CD19 (CD19 molecule)
- CD27 (CD27 molecule)
- ENTPD1 (ectonucleoside triphosphate diphosphohydrolase 1)
- CD47 (CD47 molecule)
- CECR (cat eye syndrome chromosome region)
- CNR1 (cannabinoid receptor 1)
- ACE (angiotensin I converting enzyme)
- EEC1 (ectrodactyly, ectodermal dysplasia and cleft lip/palate syndrome 1)
- EPO (erythropoietin)
- ERBB2 (erb-b2 receptor tyrosine kinase 2)
- GCG (glucagon)
- GCKR (glucokinase regulator)
- GNAS (GNAS complex locus)
- GPT (glutamic--pyruvic transaminase)
- GRB14 (growth factor receptor bound protein 14)
- IAPP (islet amyloid polypeptide)
- IGF2 (insulin like growth factor 2)
- IL17A (interleukin 17A)
- INSRR (insulin receptor related receptor)
- LEPR (leptin receptor)
- LRP5 (LDL receptor related protein 5)
- MAP6 (microtubule associated protein 6)
- MET (MET proto-oncogene, receptor tyrosine kinase)
- MTNR1B (melatonin receptor 1B)
- PON1 (paraoxonase 1)
- PPARG (peroxisome proliferator activated receptor gamma)
- PRL (prolactin)
- SHBG (sex hormone binding globulin)
- SRI (sorcin)
- UCP2 (uncoupling protein 2)
- VEGFA (vascular endothelial growth factor A)
- MKRN3 (makorin ring finger protein 3)
- IRS2 (insulin receptor substrate 2)
- SELENBP1 (selenium binding protein 1)
- LRAT (lecithin retinol acyltransferase)
- FHL5 (four and a half LIM domains 5)
- PCLAF (PCNA clamp associated factor)
- EBP (EBP cholestenol delta-isomerase)
- NMU (neuromedin U)
- SDS (serine dehydratase)
- ACOT7 (acyl-CoA thioesterase 7)
- SIRT3 (sirtuin 3)
- SIRT1 (sirtuin 1)
- PLA2G15 (phospholipase A2 group XV)
- FGF21 (fibroblast growth factor 21)
- ACAD8 (acyl-CoA dehydrogenase family member 8)
- ANGPTL4 (angiopoietin like 4)
- ACSL5 (acyl-CoA synthetase long chain family member 5)
- CCHCR1 (coiled-coil alpha-helical rod protein 1)
- APPL2 (adaptor protein, phosphotyrosine interacting with PH domain and leucine zipper 2)
- SAGE1 (sarcoma antigen 1)
- ACSS2 (acyl-CoA synthetase short chain family member 2)
- AKTIP (AKT interacting protein)
- INO80B (INO80 complex subunit B)
- MAGT1 (magnesium transporter 1)
- ACCS (1-aminocyclopropane-1-carboxylate synthase homolog (inactive))
- LINGO2 (leucine rich repeat and Ig domain containing 2)
- COPD (Pulmonary disease, chronic obstructive, severe early-onset)
- ACTBL2 (actin beta like 2)
- LINC01194 (long independently transcribed non-coding RNA 1194)
- MIR223 (microRNA 223)
- POTEKP (POTE ankyrin domain family member K, pseudogene)
- POTEM (POTE ankyrin domain family member M)

UMLS: C1561826
